dephosphorylation (GO:0016311)
Homo sapiens, miEAA, GO Annotations indirect mature

microRNAs (532):
hsa-miR-4728-5p, hsa-miR-4756-5p, hsa-miR-6516-5p, hsa-miR-6089, hsa-miR-329-3p, hsa-miR-3680-3p, hsa-miR-6838-5p, hsa-miR-629-3p, hsa-miR-4309, hsa-miR-450a-5p, hsa-miR-27a-3p, hsa-miR-4743-3p, hsa-miR-1910-3p, hsa-miR-98-5p, hsa-miR-3121-3p, hsa-miR-582-3p, hsa-miR-23b-3p, hsa-miR-3124-3p, hsa-miR-7151-3p, hsa-miR-106b-5p, hsa-miR-6835-5p, hsa-miR-204-5p, hsa-miR-5093, hsa-miR-548e-5p, hsa-miR-4724-3p,
hsa-miR-1539, hsa-miR-4731-5p, hsa-miR-124-3p, hsa-miR-548am-3p, hsa-miR-6872-3p, hsa-miR-186-3p, hsa-miR-6721-5p, hsa-miR-6887-5p, hsa-miR-497-5p, hsa-miR-1303, hsa-miR-3658, hsa-miR-139-5p, hsa-miR-4422, hsa-miR-377-3p, hsa-miR-7113-3p, hsa-miR-16-5p, hsa-miR-3617-5p, hsa-miR-6886-3p, hsa-miR-4480, hsa-miR-101-5p, hsa-miR-4265, hsa-miR-4537, hsa-miR-4289, hsa-miR-500b-3p, hsa-miR-4252,
hsa-miR-512-5p, hsa-miR-4659a-3p, hsa-miR-25-3p, hsa-miR-1267, hsa-miR-6507-3p, hsa-miR-4691-5p, hsa-miR-130b-3p, hsa-miR-26b-3p, hsa-miR-215-5p, hsa-miR-4664-3p, hsa-miR-5683, hsa-miR-4429, hsa-miR-6874-3p, hsa-miR-4691-3p, hsa-miR-7110-5p, hsa-miR-3201, hsa-miR-3190-5p, hsa-miR-4290, hsa-miR-129-5p, hsa-miR-942-5p, hsa-miR-7107-5p, hsa-miR-30e-5p, hsa-miR-6891-3p, hsa-miR-744-5p, hsa-miR-5580-3p,
hsa-miR-7854-3p, hsa-let-7b-5p, hsa-miR-4271, hsa-miR-513a-3p, hsa-miR-642a-5p, hsa-miR-4481, hsa-miR-6883-5p, hsa-miR-374a-5p, hsa-miR-20a-5p, hsa-miR-3617-3p, hsa-miR-6881-5p, hsa-miR-570-5p, hsa-miR-3689a-3p, hsa-miR-6820-3p, hsa-miR-125b-5p, hsa-miR-486-3p, hsa-miR-30c-2-3p, hsa-miR-320c, hsa-miR-1-3p, hsa-miR-3115, hsa-miR-4450, hsa-miR-874-3p, hsa-miR-4713-5p, hsa-miR-4768-3p, hsa-miR-186-5p,
hsa-miR-1249-5p, hsa-miR-4695-5p, hsa-miR-128-3p, hsa-miR-6788-5p, hsa-miR-6842-5p, hsa-miR-627-5p, hsa-miR-6134, hsa-miR-938, hsa-miR-5009-3p, hsa-miR-367-5p, hsa-miR-2861, hsa-miR-2681-5p, hsa-miR-5088-3p, hsa-miR-3606-3p, hsa-miR-6856-5p, hsa-miR-4444, hsa-miR-30b-3p, hsa-miR-4659b-5p, hsa-miR-892a, hsa-miR-181b-5p, hsa-miR-513b-3p, hsa-miR-150-5p, hsa-miR-145-5p, hsa-miR-875-3p, hsa-miR-4524a-5p,
hsa-miR-367-3p, hsa-miR-4778-5p, hsa-miR-5586-3p, hsa-miR-3148, hsa-miR-376a-3p, hsa-miR-6769a-3p, hsa-miR-32-5p, hsa-miR-4436a, hsa-miR-4287, hsa-miR-369-3p, hsa-miR-4446-5p, hsa-miR-29a-5p, hsa-miR-6780a-5p, hsa-miR-320e, hsa-miR-4485-3p, hsa-miR-361-5p, hsa-miR-181c-5p, hsa-miR-19b-3p, hsa-miR-564, hsa-miR-4699-3p, hsa-miR-148b-5p, hsa-miR-7856-5p, hsa-miR-548az-5p, hsa-miR-29b-3p, hsa-miR-149-3p,
hsa-miR-320b, hsa-miR-873-5p, hsa-miR-92a-3p, hsa-miR-3162-3p, hsa-miR-548z, hsa-miR-5089-5p, hsa-miR-7703, hsa-miR-6506-5p, hsa-miR-103b, hsa-miR-3164, hsa-miR-548j-3p, hsa-miR-148b-3p, hsa-miR-6758-3p, hsa-miR-122-5p, hsa-miR-190a-3p, hsa-miR-3529-3p, hsa-miR-497-3p, hsa-miR-6779-5p, hsa-miR-4667-3p, hsa-miR-6741-3p, hsa-miR-6809-3p, hsa-miR-6782-3p, hsa-miR-4277, hsa-miR-4764-5p, hsa-miR-1277-5p,
hsa-miR-3912-5p, hsa-miR-650, hsa-miR-5197-5p, hsa-miR-6847-3p, hsa-miR-6758-5p, hsa-miR-30a-5p, hsa-miR-4328, hsa-miR-5000-3p, hsa-miR-6783-5p, hsa-miR-6828-5p, hsa-miR-4659b-3p, hsa-miR-600, hsa-miR-6833-3p, hsa-miR-4662a-5p, hsa-miR-6079, hsa-miR-6799-5p, hsa-miR-3200-5p, hsa-miR-6854-5p, hsa-miR-4684-5p, hsa-miR-642b-5p, hsa-miR-6715b-5p, hsa-miR-605-5p, hsa-miR-3157-3p, hsa-miR-4677-3p, hsa-miR-3122,
hsa-miR-637, hsa-miR-4733-5p, hsa-miR-6499-3p, hsa-miR-6806-5p, hsa-miR-6807-5p, hsa-miR-484, hsa-miR-6803-5p, hsa-miR-606, hsa-miR-374a-3p, hsa-miR-7157-5p, hsa-miR-17-5p, hsa-miR-320a-3p, hsa-miR-218-5p, hsa-miR-92b-3p, hsa-miR-130a-3p, hsa-miR-5692c, hsa-miR-6817-3p, hsa-miR-376b-3p, hsa-miR-424-5p, hsa-miR-4700-3p, hsa-miR-887-5p, hsa-miR-504-3p, hsa-miR-340-5p, hsa-miR-4729, hsa-miR-4524b-3p,
hsa-miR-8057, hsa-miR-4738-3p, hsa-miR-548ai, hsa-miR-455-3p, hsa-miR-3944-5p, hsa-miR-548ag, hsa-miR-548ac, hsa-miR-95-3p, hsa-miR-6790-3p, hsa-miR-6785-5p, hsa-miR-483-5p, hsa-miR-6131, hsa-miR-181a-2-3p, hsa-miR-16-1-3p, hsa-miR-4269, hsa-miR-3074-5p, hsa-miR-6821-3p, hsa-miR-5696, hsa-miR-6504-3p, hsa-miR-6818-5p, hsa-miR-382-5p, hsa-miR-302d-5p, hsa-miR-3659, hsa-miR-95-5p, hsa-miR-302a-5p,
hsa-miR-6894-5p, hsa-miR-3612, hsa-miR-744-3p, hsa-miR-6072, hsa-miR-3689c, hsa-miR-3666, hsa-miR-548ba, hsa-miR-2467-3p, hsa-miR-6795-5p, hsa-miR-1180-3p, hsa-miR-548bb-3p, hsa-miR-19a-3p, hsa-miR-26b-5p, hsa-miR-6867-3p, hsa-miR-3652, hsa-miR-4659a-5p, hsa-miR-181a-5p, hsa-miR-328-5p, hsa-miR-924, hsa-miR-7845-5p, hsa-miR-4668-5p, hsa-miR-99a-3p, hsa-miR-6501-5p, hsa-miR-181d-5p, hsa-miR-410-3p,
hsa-miR-1827, hsa-miR-301a-3p, hsa-miR-6883-3p, hsa-miR-4719, hsa-miR-222-5p, hsa-miR-6857-5p, hsa-miR-3193, hsa-miR-6760-3p, hsa-miR-1238-3p, hsa-miR-6873-3p, hsa-miR-5682, hsa-miR-15b-5p, hsa-miR-302b-5p, hsa-miR-3663-5p, hsa-miR-193b-3p, hsa-miR-203a-3p, hsa-miR-4284, hsa-miR-6753-5p, hsa-miR-3920, hsa-miR-619-5p, hsa-miR-206, hsa-miR-298, hsa-miR-3675-3p, hsa-miR-548n, hsa-miR-6797-5p,
hsa-miR-5584-5p, hsa-miR-30d-5p, hsa-miR-2114-5p, hsa-miR-4758-3p, hsa-miR-660-3p, hsa-miR-377-5p, hsa-miR-4693-5p, hsa-miR-1238-5p, hsa-miR-1233-5p, hsa-miR-769-5p, hsa-miR-6752-3p, hsa-miR-4296, hsa-miR-513c-3p, hsa-miR-539-5p, hsa-miR-6754-5p, hsa-miR-7109-5p, hsa-miR-29a-3p, hsa-miR-548x-3p, hsa-miR-7106-5p, hsa-miR-1304-3p, hsa-miR-658, hsa-miR-4310, hsa-miR-324-5p, hsa-miR-4791, hsa-miR-4745-5p,
hsa-miR-5195-5p, hsa-miR-4793-3p, hsa-miR-1178-3p, hsa-miR-6818-3p, hsa-miR-320d, hsa-miR-548l, hsa-miR-450a-1-3p, hsa-miR-3667-3p, hsa-miR-6749-3p, hsa-miR-211-5p, hsa-miR-6771-3p, hsa-miR-623, hsa-miR-4318, hsa-miR-6077, hsa-miR-7151-5p, hsa-miR-503-5p, hsa-miR-2116-3p, hsa-miR-4322, hsa-miR-1250-3p, hsa-miR-4469, hsa-miR-3118, hsa-miR-125a-5p, hsa-miR-7110-3p, hsa-miR-5011-5p, hsa-miR-374b-5p,
hsa-miR-4258, hsa-miR-6086, hsa-miR-6752-5p, hsa-miR-5582-3p, hsa-miR-548ae-3p, hsa-miR-6890-5p, hsa-miR-651-3p, hsa-miR-6888-3p, hsa-miR-194-5p, hsa-miR-641, hsa-miR-3689b-3p, hsa-miR-5193, hsa-miR-4433a-3p, hsa-miR-1273h-5p, hsa-miR-296-3p, hsa-miR-15a-5p, hsa-miR-1283, hsa-miR-7977, hsa-miR-1197, hsa-miR-1321, hsa-miR-7-5p, hsa-miR-510-5p, hsa-miR-7113-5p, hsa-miR-190a-5p, hsa-miR-4528,
hsa-miR-6780b-5p, hsa-miR-4755-5p, hsa-miR-4475, hsa-miR-192-5p, hsa-miR-1306-5p, hsa-miR-3163, hsa-miR-100-3p, hsa-miR-2116-5p, hsa-miR-6128, hsa-miR-93-5p, hsa-miR-5699-5p, hsa-miR-3189-5p, hsa-miR-4270, hsa-miR-153-5p, hsa-miR-4758-5p, hsa-miR-4679, hsa-miR-6845-3p, hsa-miR-4778-3p, hsa-miR-6751-5p, hsa-miR-4685-3p, hsa-miR-6856-3p, hsa-miR-185-5p, hsa-miR-4726-3p, hsa-miR-613, hsa-miR-1234-3p,
hsa-miR-6871-3p, hsa-miR-212-5p, hsa-miR-3675-5p, hsa-miR-30b-5p, hsa-miR-134-5p, hsa-miR-4423-5p, hsa-miR-3121-5p, hsa-miR-6864-3p, hsa-miR-548aq-3p, hsa-miR-4279, hsa-miR-106a-3p, hsa-miR-4687-3p, hsa-miR-6885-5p, hsa-miR-99a-5p, hsa-miR-664a-3p, hsa-miR-3913-5p, hsa-miR-190b-5p, hsa-miR-1208, hsa-miR-6849-3p, hsa-miR-496, hsa-miR-6830-5p, hsa-miR-3672, hsa-miR-4282, hsa-miR-183-5p, hsa-miR-603,
hsa-miR-3198, hsa-miR-4672, hsa-miR-3154, hsa-miR-6848-3p, hsa-miR-6756-3p, hsa-miR-27b-3p, hsa-miR-5196-3p, hsa-miR-99b-3p, hsa-miR-3158-5p, hsa-miR-3127-3p, hsa-miR-627-3p, hsa-miR-6867-5p, hsa-miR-24-3p, hsa-miR-4748, hsa-miR-20b-5p, hsa-miR-6513-5p, hsa-miR-4753-3p, hsa-miR-7974, hsa-miR-4464, hsa-miR-5680, hsa-miR-454-3p, hsa-miR-4682, hsa-miR-3189-3p, hsa-miR-33a-5p, hsa-miR-4430,
hsa-miR-4524a-3p, hsa-miR-331-3p, hsa-miR-548t-5p, hsa-miR-3926, hsa-miR-670-3p, hsa-miR-4257, hsa-miR-3670, hsa-miR-449b-3p, hsa-miR-363-3p, hsa-miR-26a-5p, hsa-miR-548d-3p, hsa-miR-143-5p, hsa-miR-30c-5p, hsa-miR-4725-3p, hsa-miR-519d-3p, hsa-miR-7152-5p, hsa-miR-29c-3p, hsa-miR-421, hsa-miR-4524b-5p, hsa-miR-6814-5p, hsa-miR-5588-3p, hsa-miR-301b-3p, hsa-miR-455-5p, hsa-miR-4497, hsa-miR-4763-5p,
hsa-miR-3941, hsa-miR-20a-3p, hsa-miR-6778-5p, hsa-miR-3934-3p, hsa-miR-4295, hsa-miR-629-5p, hsa-miR-25-5p, hsa-miR-6843-3p, hsa-miR-7515, hsa-miR-195-5p, hsa-miR-548s, hsa-miR-3117-5p, hsa-miR-10a-5p, hsa-miR-454-5p, hsa-miR-4653-3p, hsa-miR-4638-5p, hsa-miR-545-3p, hsa-miR-548aj-3p, hsa-miR-6792-3p, hsa-miR-4768-5p, hsa-miR-4428, hsa-miR-580-3p, hsa-miR-3973, hsa-miR-33b-5p, hsa-miR-6734-3p,
hsa-miR-10b-5p, hsa-miR-8485, hsa-miR-338-5p, hsa-miR-4738-5p, hsa-miR-18a-3p, hsa-miR-3664-3p, hsa-miR-6068, hsa-miR-335-5p, hsa-miR-4438, hsa-miR-561-5p, hsa-miR-466, hsa-miR-362-3p, hsa-miR-3135b, hsa-miR-5692b, hsa-miR-6511a-5p, hsa-miR-6768-5p, hsa-miR-646, hsa-miR-532-3p, hsa-miR-130b-5p, hsa-miR-4441, hsa-miR-7850-5p, hsa-miR-5692a, hsa-miR-548h-3p, hsa-miR-6844, hsa-miR-4739,
hsa-miR-30c-1-3p, hsa-miR-6509-3p, hsa-miR-548ah-3p, hsa-miR-4705, hsa-miR-1470, hsa-miR-3691-3p, hsa-miR-21-5p
